Organism: Homo sapiens
Source: ChEA3 tissue library, breast
Content: genes co-expressed with the factor in samples of this tissue

Co-expressed genes (300):
ZFAND5, VPS37A, EFCAB14, RP11-62J1.3, PSMA2P2, RALGAPB, GTF2B, GPM6B, KLRC4-KLRK1, CITED2, RAB11FIP2, MT1G, NDUFB4P10, RP11-629B11.4, ATG12P2, KLRC4, AC078974.2, RP11-98H4.4, MT1H, RP11-1H8.1, RP11-278C7.2, YWHABP2, RP11-62E14.2, RPL21P132, ADGRG5,
SNRK, PTGER4, CTC-512J14.5, TNFAIP3, SUMO4, AC097713.5, RPL34P31, GPR132, RP1-261D10.1, KDM5A, SMARCA2, RP13-488H8.1, MTND6P13, NCBP2AS2, CDK19, SUSD6, ZNF671, MTATP6P24, MBNL2, RPL23AP68, RP11-700P18.1, RPL30P7, RPS26P43, RP11-252I14.2, MTND1P5,
KMT2E, TCF12, MED26, MTRNR2L6, RP11-549L6.2, ZNF521, RP11-536L3.4, ATF7, CTB-47B8.1, BICRAL, CTB-158E9.2, SIK3, ARL6IP1P1, FOXJ2, NEFHP1, RNF38, INO80D, NFAT5, NCOA1, KLF9, RP11-1110J8.1, ARHGAP21, CTD-2583A14.9, RP4-581F12.1, YY1AP1,
ZBTB32, ZNF197, MEF2C, RGL1, FOXN2, MTMR10, WWTR1, MYO16, DOCK11, MPDZ, ANKRD17, SNRPGP5, DPYSL2, TAB2, ZFX, RP11-223J6.1, LATS1, CD302, NEK1, KLF11, HMGB1P14, KLF3, MDFIC, TCF4, USF3,
ZNF25, CTSO, SESTD1, PRDM2, C1orf198, FOXJ3, EIF2AK3, MAP3K2, CCNI, TRIM48, FNDC3A, ATF2, CREB3L2, AKAP13, DORIP1, UTRN, PMP22, MARF1, RP11-4K3__A.3, ZNF518B, EPS15, RP11-109N23.5, KLF12, CCSER2, PJA2,
MKLN1, GIMAP8, H2AZP6, BMP2K, KCTD12, RP11-269G24.8, AC007256.5, TNKS, MTRNR2L8, PLSCR4, MAML2, PCBP2P1, RFX3, HSPA8P3, PRKG1, RP11-1113L8.6, OSBPL1A, ZEB2, PRELP, TGFBR3, ATP2B4, PHF3, RP11-17P16.2, YTHDF3, ETV6,
TPM3P7, TRAV13-1, SPARCL1, GNG2, RP11-475I24.1, KLHL24, CCT5P1, ATF7IP, WNK1, SNTG2, STX12, SDCBP, F8, MBNL1, ITGA9, CTC-326K19.6, LHFPL2, RP11-18B3.2, A2M, LPP, AC008850.3, BMPR2, ZEB1, RAPGEF2, CREB1,
LIFR, RNF111, NLRP6, DCN, C1S, TCF7L2, CREB5, SMC5, DNAJC19P8, CTD-2525I3.8, ARRDC3, QKI, SH3GLB1, HIPK3, PITPNC1, DAB2, LRP6, VCPIP1, LONRF1, CRY2, GATAD2B, HIVEP1, B3GALNT2, RP1-164L12.1, DMTF1,
ZNF532, DENND5A, AFF1, APOL3, SECISBP2L, PPP1R12B, RBM33, VAMP3, ZMYM4, FOXO3, ECM2, LYST, ZNF644, COL14A1, PNRC1, AC125238.2, CD300LD, XRN1, NIPBL, PDZRN3, UHRF2, DDX17, SERPING1, KIDINS220, PIK3C3,
PCDH18, ASH1L, PDGFD, RAPH1, TENT2, ARHGAP31, IGSF10, VPS13C, RP11-739N20.3, RP11-416L21.2, BMERB1, ARHGEF6, PCMTD1, MXRA5, OMD, PLEKHG1, NOL4L, IQGAP1, FLI1, ROCK2, CYP7B1, SOS1, FEM1C, PELI1, JMJD1C,
CTTNBP2NL, MTND2P39, RP11-390K5.1, FCHSD2, NFIX, LDB2, RP11-572M11.2, RPL23AP1, RP11-417N10.5, PIK3R1, ZNF207, SERINC1, EPB41L2, CD93, TMF1, PTAR1, DDR2, FILIP1L, TM4SF18, GABPA, MRTFB, TUT7, VGLL4, IRF2BP2, DENND4A,
RHOU, TRIB1, PTGES3P1, HIVEP2, LUM, PLAGL1, ITGA1, SPTBN1, GIMAP4, SASH1, ANK2, RPL10L, KAT6A, BRD10, SETD2, AGO4, PER3, NF1, DUXB, RP11-166O4.4, RASSF2, RCBTB2, SELENOP, STAU2, RP4-803A2.1

Transcription factor: MEF2A (myocyte enhancer factor 2A)
